Thecoma
Homo sapiens, DisGeNET, all sources

UMLS: C0039747
Class: Neoplastic Process

Score below 0.1, mostly text-mined (8):
FOXL2 CALB2 FOXL1 INHA LHCGR PTCH1 STAR STK11
